Complement Activation, Classical Pathway(Homo sapiens)
Homo sapiens, Harmonizome dataset WikiPathways Pathways 2014

Set type: pathway

Genes (17):
- C1QA (complement C1q A chain)
- C1QB (complement C1q B chain)
- C1QC (complement C1q C chain)
- C1R (complement C1r)
- C1S (complement C1s)
- C2 (complement C2)
- C3 (complement C3)
- C4A (complement C4A (Chido/Rodgers blood group))
- C4B (complement C4B (Chido/Rodgers blood group))
- C5 (complement C5)
- C6 (complement C6)
- C7 (complement C7)
- C8A (complement C8 alpha chain)
- C8B (complement C8 beta chain)
- C9 (complement C9)
- CD55 (CD55 molecule (Cromer blood group))
- MASP1 (MBL associated serine protease 1)
